Organism: Homo sapiens
Source: Harmonizome dataset ClinVar Gene-Phenotype Associations
Set type: phenotype
Association: gene-phenotype associations by crowd-sourced curation
Measurement: genetic association by literature curation

Genes (1):
COL2A1

Set: Achondrogenesis type 2
Achondrogenesis type 2 (ACG2), a form of achondrogenesis (see this term), is a very rare and lethal skeletal dysplasia and part of the spectrum of type 2 collagen-related bone disorders (see this term), characterizedby severe micromelia, short neck with large head, small thorax, protuberant abdomen, underdeveloped lungs, distinctive facial features such as a prominent forehead, a small chin, a cleft palate (in some) and distinctive histological features of the cartilage. (Orphanet Rare Disease Ontology, Orphanet_93296)
Link: http://www.omim.org/entry/200610
